Organism: Homo sapiens
Source: ChEA3 tissue library, muscle
Content: genes co-expressed with the factor in samples of this tissue

Co-expressed genes (300):
MDM4, MPV17L, AC024560.3, HERC2P9, LRCH3, SSBP2, CARF, KLF8, CFLAR, NAIP, TIGD1, ZNF280D, RNPC3, ZNF814, MBD5, RP11-386I23.1, ARID1B, GOLGA2P5, CATSPER2, GPLD1, BAZ2B, MRTFB, UBN2, GPR155, SHPRH,
RP11-453N18.1, ANKRD12, LRIG2, LHFPL5, EPC1, INO80D, FMO5, NFIA, TRIM52, RIC3, CARINH, TMC2, AGO3, POLR2J3, ZNF445, MGAT4A, RP11-484L7.2, ZBTB25, SERPINA10, HYCC2, MARCHF6, SCAI, RP11-9J18.1, SMAD2, SPDYE16,
CSPG4P12, POU5F2, SZT2, CTD-2554C21.2, RPS6KA5, TTC34, ZNF529, ADAM32, PHC3, C3orf62, REL, N4BP2L2, ENOSF1, BCLAF3, ACSBG1, RAB21, ASH1L, COA1, KANSL1L, ATXN3, ARIH1, ANKLE1, ERVW-1, ADGB, STARD9,
CLEC2D, NPIPB4, GARNL3, ZNF546, FBXL20, L3MBTL1, MLANA, RP11-15J10.8, CLK4, MS4A6A, ELF2, NPIPB5, AC000367.1, MED28, ZBTB37, AP3B2, POGZ, FNTA, NKTR, LINS1, NOVA1, NHLRC2, KMT2C, MAGI2, CARD8,
PKD1L2, TPCN2, ZNF780B, MAPKAPK5, NUDT16L2P, SORBS1, GABPB2, TET2, FYB2, NOPCHAP1, GK5, TTC7B, PCCA, ZNF506, ABCC9, PLEKHD1, ZNF483, RP11-568K15.1, GLB1L3, FRA10AC1, RALGAPA1, RP11-226E21.4, RP11-124L9.2, ZNF493, FBXO15,
ZNF891, BCAS3, CROCCP3, ZNF431, POC1B, ZNF37A, DLEU1, TMEM236, NPAP1, ICE2, CEP95, AL354822.1, PLEKHM1P1, ELMO1, KANSL1, VPS13B, DGKG, RP11-646I6.3, BMS1P1, ZNF587, CD84, EPB41L4A, KIAA0825, CCDC144BP, PTBP2,
CASP10, DPH6, SLC25A27, PIAS2, EFCAB5, NR2C2, RP11-1023L17.1, TEX35, ZNF154, ARL17B, USP49, AKR1B15, TSPAN19, DOCK8, TMEM106B, YAF2, PLEKHA1, RABGAP1L, PNISR, FCRL1, SYT15, ATXN7, RNF125, ZNF571, SYNRG,
CLMN, RP11-231P20.2, HYKK, TUT4, SPATA6L, ZFP14, ZNF441, IKZF3, TPRXL, FGF13, RC3H1, AFF1, KMT2E, ASPA, ZNF793, HECTD4, CHP2, HOOK3, SNX29P2, ACOT11, MARCHF1, SMG1, RPAP2, ZC3H6, ZNF233,
ZBTB20, IGSF6, C12orf76, WDR93, MROH7, RBM28, C4BPB, PGR, CD180, ACP6, NPL, GPR83, GOLGA8N, PREX2, ATAD2B, PDE6A, XPNPEP3, B4GALNT2, CCSER1, ZDHHC21, FAM47E, NFX1, DRC8, PGBD2, ZNF26,
TPH2, PBX1, ZNF33A, DDHD1, HLA-DQA1, ZNF585A, ZNF44, GTF2IP20, NAA25, SLMAP, ZNF562, RP11-157K17.5, MTARC1, ZNF527, USP15, CEP43, GCSAML, SLC14A2, ESR2, CENATAC, NBEA, SMG1P1, ZNF660, CCDC66, CCDC30,
SYNE2, HELB, THAP6, SCG3, ZNF37BP, SGK3, LCLAT1, CIITA, ANKHD1, DOP1A, KLHL6, INO80C, HSPBAP1, PAAF1, MTO1, ZNF224, SMG1P3, CFL1P1, CAPS, F2RL3, AKR7L, KCNMB1, HINFP, ZNF662, KCNB1,
SFXN2, STEAP4, RSKR, ITK, ZNF7, PTH2R, CLN5, SCAND2P, ACSF3, NXNL2, SHOC1, DGKH, YTHDC2, MAK, ZNF347, SECISBP2, ATF7IP, DIP2C-AS1, CNKSR3, ZNF264, BICRAL, GPATCH2L, PRDM5, KATNAL2, HCAR1

Transcription factor: ZMAT1 (zinc finger matrin-type 1)
